heterochromatin formation
Rattus norvegicus, Gene Ontology annotations

An epigenetic gene silencing mechanism in which chromatin is compacted into heterochromatin, resulting in a chromatin conformation refractory to transcription. This process starts with heterochromatin nucleation, its spreading, and ends with heterochromatin boundary formation.

Identifier: GO:0031507
Synonyms: chromatin silencing; chromatin-mediated silencing; establishment of heterochromatin architecture; heterochromatin assembly
Parent terms: is a cellular component assembly; is a negative regulation of gene expression, epigenetic; is a heterochromatin organization
Child terms with annotated genes: dosage compensation by inactivation of X chromosome (23); regulatory ncRNA-mediated heterochromatin formation (26); heterochromatin boundary formation (2); facultative heterochromatin formation (16); constitutive heterochromatin formation (63)
Aspect: biological process
Evidence codes: IBA biological aspect of ancestor; IEA electronic annotation; ISO sequence orthology; ISS sequence or structural similarity

Genes annotated directly (9):
- Bahd1 (bromo adjacent homology domain containing 1): involved in, IBA; ISO
- Baz2a (bromodomain adjacent to zinc finger domain, 2A): acts upstream of or within, ISO | involved in, ISO
- Dot1l (DOT1 like histone lysine methyltransferase): involved in, IEA
- Ezh1 (enhancer of zeste 1 polycomb repressive complex 2 subunit): involved in, IBA; ISO
- Hmga2 (high mobility group AT-hook 2): involved in, ISS; IEA; ISO
- Sirt1 (sirtuin 1): acts upstream of or within, ISO | involved in, ISO
- Smarca5 (SNF2 related chromatin remodeling ATPase 5): involved in, IBA; IEA; ISO
- Tnp1 (transition protein 1): involved in, ISS; IEA; ISO
- Uhrf1 (ubiquitin-like with PHD and ring finger domains 1): involved in, ISS; ISO

Genes annotated directly: acts upstream of or within, ISO (9):
Bcl6, Cdan1, Dnmt3a, Dnmt3b, Hells, Mecp2, Mis18a, Uty, Wdhd1

Genes annotated directly: involved in, ISO (10):
Cbx1 Hdac2 Cbx5 Hils1 Suv39h2 Suv39h1 Cbx3 H1f0 Hmgb1 L3mbtl1

Genes annotated directly: involved in, IBA (43):
- H2ac20 (H2A clustered histone 20)
- H2ac10 (H2A clustered histone 10)
- H2az1 (H2A.Z variant histone 1)
- Hist1h2ac (histone cluster 1 H2A family member C)
- Eed (embryonic ectoderm development)
- Smarcad1 (SNF2 related chromatin remodeling ATPase with DExD box 1)
- H2ac23 (H2A clustered histone 23)
- Rsf1 (remodeling and spacing factor 1)
- Hist1h2ai (histone cluster 1, H2ai)
- H2aj (H2A.J histone)
- Kmt5a (lysine methyltransferase 5A)
- Hist1h2ah (histone cluster 1 H2A family member H)
- Hist2h2aa2 (histone cluster 2 H2A family member A2)
- Hist1h2an (histone cluster 1, H2an)
- hist1h2ail2 (histone cluster 1, H2ai-like2)
- H2ac21 (H2A clustered histone 21)
- Macroh2a1 (macroH2A.1 histone)
- H2az2l1 (H2A.Z histone variant 2 like 1)
- Hdac8 (histone deacetylase 8)
- Baz2b (bromodomain adjacent to zinc finger domain, 2B)
- H2az2 (H2A.Z variant histone 2)
- Lmnb2 (lamin B2)
- H2az2l2 (H2A.Z histone variant 2 like 2)
- H2ac4 (H2A clustered histone 4)
- Bap1 (BRCA1 associated deubiquitinase 1)
- Lmnb1 (lamin B1)
- Efcc1 (EF-hand and coiled-coil domain containing 1)
- H2ac1 (H2A clustered histone 1)
- Hist1h2al1 (histone cluster 1 H2A family like 1)
- H2ax (H2A.X variant histone)
- H2ac18 (H2A clustered histone 18)
- Kmt5al1 (lysine methyltransferase 5A like 1)
- H2az2l3 (H2A.Z histone variant 2 like 3)
- Lmna (lamin A/C)
- H2ab2 (H2A.B variant histone 2)
- ENSRNOG00000062927
- Hist1h2af (histone cluster 1 H2A family member F)
- H2ac12 (H2A clustered histone 12)
- H2ac25 (H2A clustered histone 25)
- Hdac1 (histone deacetylase 1)
- Smarca4 (SWI/SNF related BAF chromatin remodeling complex subunit ATPase 4)
- LOC100910554 (histone H2A type 1-like)
- Hdac1l (histone deacetylase 1-like)

Genes annotated directly: involved in, IEA; ISO (7):
Ezh2, G2e3, Kmt2d, Rb1, Sin3a, Spty2d1, Ubr2

Further genes annotated to more specific terms (81):
- Arb2a (ARB2 cotranscriptional regulator A)
- Atf7ip (activating transcription factor 7 interacting protein)
- Atrx (ATRX, chromatin remodeler)
- Bend3 (BEN domain containing 3)
- Bmi1 (BMI1 proto-oncogene, polycomb ring finger)
- Brca1 (BRCA1, DNA repair associated)
- C1h19orf84 (similar to human chromosome 19 open reading frame 84)
- Cdyl (chromodomain Y-like)
- Cenpv (centromere protein V)
- Ctcf (CCCTC-binding factor)
- Daxx (death-domain associated protein)
- Ddx4 (DEAD-box helicase 4)
- Dicer1 (dicer 1 ribonuclease III)
- Dnmt1 (DNA methyltransferase 1)
- Dnmt3c
- Dnmt3l (DNA methyltransferase 3 like)
- Ehmt1 (euchromatic histone lysine methyltransferase 1)
- Ehmt2 (euchromatic histone lysine methyltransferase 2)
- ENSRNOG00000063631
- Fkbp6 (FKBP prolyl isomerase family member 6)
- H1f2 (H1.2 linker histone, cluster member)
- Hat1 (histone acetyltransferase 1)
- Hdac3 (histone deacetylase 3)
- Hnrnpk (heterogeneous nuclear ribonucleoprotein K)
- Hnrnpu (heterogeneous nuclear ribonucleoprotein U)
- Jarid2 (jumonji and AT-rich interaction domain containing 2)
- Kat8 (lysine acetyltransferase 8)
- Kdm5a (lysine demethylase 5A)
- Kmt2b (lysine methyltransferase 2B)
- Lbr (lamin B receptor)
- Lrif1 (ligand dependent nuclear receptor interacting factor 1)
- Macroh2a2 (macroH2A.2 histone)
- Mael (maelstrom spermatogenic transposon silencer)
- Mbd2 (methyl-CpG binding domain protein 2)
- Mbd3 (methyl-CpG binding domain protein 3)
- Mbd3l1 (methyl-CpG binding domain protein 3-like 1)
- Mettl3 (methyltransferase 3, N6-adenosine-methyltransferase complex catalytic subunit)
- Morc1 (MORC family CW-type zinc finger 1)
- Morc2 (MORC family CW-type zinc finger 2)
- Mov10l1 (Mov10 like RNA helicase 1)
- Mphosph8 (M-phase phosphoprotein 8)
- Ncor2 (nuclear receptor co-repressor 2)
- Pcgf3 (polycomb group ring finger 3)
- Pcgf5 (polycomb group ring finger 5)
- Piwil1 (piwi-like RNA-mediated gene silencing 1)
- Piwil2 (piwi-like RNA-mediated gene silencing 2)
- Piwil4 (piwi-like RNA-mediated gene silencing 4)
- Pphln1 (periphilin 1)
- Ppm1d (protein phosphatase, Mg2+/Mn2+ dependent, 1D)
- Prdm14 (PR/SET domain 14)
- Rbm15 (RNA binding motif protein 15)
- Rbm15b (RNA binding motif protein 15B)
- Resf1 (retroelement silencing factor 1)
- Rif1 (replication timing regulatory factor 1)
- Rlim (ring finger protein, LIM domain interacting)
- Rrp8 (ribosomal RNA processing 8)
- Setdb1 (SET domain bifurcated histone lysine methyltransferase 1)
- Sirt2 (sirtuin 2)
- Sirt6 (sirtuin 6)
- Smchd1 (structural maintenance of chromosomes flexible hinge domain containing 1)
- Smyd5 (SMYD family member 5)
- Spen (spen family transcriptional repressor)
- Spin1 (spindlin 1)
- Spocd1 (SPOC domain containing 1)
- Suz12 (SUZ12 polycomb repressive complex 2 subunit)
- Tasor (transcription activation suppressor)
- Tdrd1 (tudor domain containing 1)
- Tdrd12 (tudor domain containing 12)
- Tdrd3 (tudor domain containing 3)
- Tdrd5 (tudor domain containing 5)
- Tdrd9 (tudor domain containing 9)
- Tex15 (testis expressed 15, meiosis and synapsis associated)
- Tnrc18 (trinucleotide repeat containing 18)
- Trim28 (tripartite motif-containing 28)
- Trip12 (thyroid hormone receptor interactor 12)
- Ubr5 (ubiquitin protein ligase E3 component n-recognin 5)
- Ubtf (upstream binding transcription factor)
- Ythdc1 (YTH N6-methyladenosine RNA binding protein C1)
- Zfp512 (zinc finger protein 512)
- Zfp512b (zinc finger protein 512B)
- Znfx1 (zinc finger, NFX1-type containing 1)
